Organism: Homo sapiens
Source: Harmonizome dataset Pathway Commons Protein-Protein Interactions
Set type: interacting protein
Association: protein-protein associations from low-throughput or high-throughput protein-protein interaction data
Measurement: association by data aggregation

Genes (11):
AKT1, ATP1B1, CLN8, CTDP1, CTNNB1, ESR1, MOB2, RABAC1, RPS6KA1, RPS6KB1, SGK1

Gene list: NDRG2
NDRG family member 2. This gene is a member of the N-myc downregulated gene family which belongs to the alpha/beta hydrolase superfamily. The protein encoded by this gene is a cytoplasmic protein that may play a role in neurite outgrowth. This gene may be involved in glioblastoma carcinogenesis. Several alternatively spliced transcript variants of this gene have been described, but the full-length nature of some of these variants has not been determined. [provided by RefSeq, Jul 2008] (NCBI Entrez Gene Database, 57447)
Link: http://www.ncbi.nlm.nih.gov/gene/57447
